Disease: developmental and epileptic encephalopathy 45
Species: Homo sapiens
Database: Alliance of Genome Resources disease annotations
Description: A developmental and epileptic encephalopathy characterized by onset in the first year of life of seizures, global developmental delay, severely impaired intellectual development, hypotonia, and other persistent neurologic deficits that has material basis in heterozygous mutation in the GABRB1 gene on chromosome 4p13.
Identifier: DOID:0080428
Synonyms: DEE45; early infantile epileptic encephalopathy 45; EIEE45
Parent terms: is a early infantile epileptic encephalopathy; is a autosomal dominant disease; is a developmental and epileptic encephalopathy
Evidence codes: IAGP association of genotype and phenotype

Associated genes (1):
- GABRB1 (gamma-aminobutyric acid type A receptor subunit beta1): implicated, IAGP
